# lysosomal membrane organization

Organism: Sus scrofa
Source: Gene Ontology annotations
Aspect: biological process
Evidence codes: IEA electronic annotation

A process that is carried out at the cellular level which results in the assembly, arrangement of constituent parts, or disassembly of a lysosomal membrane. A lysosomal membrane is the lipid bilayer surrounding the lysosome and separating its contents from the cell cytoplasm.

Genes annotated directly: involved in, IEA (5):
OSBPL10 OSBPL9 OSBPL11 ATP10B ARF5

Further genes annotated to more specific terms (1):
RUFY4

Identifier: GO:0097212
Synonyms: lysosomal membrane organisation; lysosome membrane organization
Parent terms: is a membrane organization; part of lysosome organization
Child terms with annotated genes: multivesicular body-lysosome fusion (1)
